Organism: Homo sapiens
Source: ChEA3 tissue library, circulatory
Content: genes co-expressed with the factor in samples of this tissue

Co-expressed genes (300):
NTF3, MAP3K7CL, TRAV39, RXFP1, GKN1, ACTG2, RBMY2BP, ACTA2, C5orf46, TRAV33, TRAV35, LCN1, SURF6P1, GKN2, PPP1R14A, RIIAD1, GSTA1, OR7E19P, RP11-807H22.6, LYZL4, CCDC81, TRAV36DV7, IGFBP2, AC090774.2, KRT86,
RP11-166J5.1, HRCT1, TMSB4XP3, TSHB, PHGR1, POSTN, ZPLD1, CYB5R1, RXFP2, AMIGO2, BPIFA2, SUGCT, RP1-172I22.1, FOXL1, TPM2, RP11-191A15.2, MYL9, SH3BGR, EXTL1, AKAIN1, AC011380.8, HSPB2-C11orf52, HAPLN1, TAS1R1, SMCO3,
TRAV38-2DV8, GAS6, ITIH3, RGN, CNN1, OXTR, RP11-561N12.6, RNF6P1, RP11-517P14.7, PKP1, SHROOM3, TAGLN, DPRXP6, NXPH3, UBE2U, KRT87P, ENTREP2, UQCRHP2, CTD-2367A17.1, SULT1D1P, MYOZ1, C4orf51, SLC1A4, RPIAP1, CCDC190,
PACSIN3, NXF3, CSRP2, PDE6H, DSTN, ADAD1, ASPHD1, FSTL3, IL17B, HSPB2, PRPH, AP001187.11, NAP1L3, NPPB, CLCA1, RP11-550A18.1, ZG16B, STC2, MEX3B, RP11-318G8.2, LBH, PCED1CP, CD14, PITX3, SPRR2E,
EPDR1, FBXL22, AVEN, RP11-331H2.3, IGFBP7, PDCL2, SFRP4, LMOD1, FAM174A, DLGAP1, IL21, CPA5, SMARCD3, PRR15, CCDC42, AL590762.7, FAM166AP4, ALDH1B1, COPZ2, RP11-803B1.2, ORMDL3, RSU1, AC140725.7, IFT20, LGMN,
RP4-798A17.5, GLIPR2, SEL1L2, APOA1, OR2L13, RWDD2A, ARF4P2, MFAP3L, WSB2, AP003419.11, MSRB3, IL31, PDLIM3, VN1R107P, TGFB2, CPA4, RP11-223J15.2, CCDC9B, YWHABP1, LRP12, CCDC107, CELA1, ARSB, MYL12A, SELENOM,
SALL4P6, RP11-421K23.1, PTPRR, RP11-622O11.5, RGS4, IFITM10, SLC20A2, NPTN, MGARP, LOC102723475, VAX2, C8orf48, TUFT1, REEP2, PGBD3, RP11-420L9.2, C11orf24, EFHD1, TCEAL3, IFI27L2, EDIL3, CERKL, PCOLCE2, AQP10, DRD5P2,
LLNLF-191C12.1, KCTD20, GADD45A, BRSK1, SERPINE2, FOXD1, WFDC3, RAB33A, NKAPL, HTR2A, P2RX6P, SDC2, SCARF2, CHPF, REXO2, ARF4, CERS5, LMO7DN, AL022345.7, EMC7, CHAC1, METTL23, CTAGE1, SGCA, IGFBP3,
GIMD1, ATP6V1D, AC063976.1, ADIRF, TEAD3, PLPP7, CALR4P, DORIP1, FSCB, REM1, YBX1P5, CREB3, LINC01556, ADAMTS12, KRT17P2, CTC-451P13.1, NXPH4, ATP10A, DNAAF8, TPM1, RP11-302K17.3, OR5E1P, ADAM21, LARP6, TM6SF2,
PGRMC2, DDAH1, P2RX1, DAD1, CDH6, RERGL, BST1, RPS3AP26, LOXL1, WFIKKN2, RP11-133N21.12, HACD1, DEFB109B, RAVER2, C1orf122, FMN2, GDF6, SLCO6A1, CTPS1, PCSK7, CMAHP, HIGD1A, IFNWP2, RPS15AP36, AC138028.1,
CBLN2, CRIPTOP4, MTCO3P17, SPRYD7, FAM47E-STBD1, MFAP5, GET1, NIPSNAP3A, CDKN2A, ISL2, DOK4, RP11-359H3.1, JKAMP, KCTD11, NBPF21P, C18orf32, SWI5, PELO, EHD3, STAC, CTD-2571L23.9, PCDH10, DGUOK, CMKLR2, PTGES3L-AARSD1,
PKD2, MMP23B, PLPP1, TGM1, NTM, RP3-393E18.3, SIAH2, PDIA5, MCEE, NKAIN4, ANAPC13, ASNS, PLCD1, SDR9C7, HPS5, KDELR3, CAP2, MLLT11, ALKAL2, NANS, TFAP2D, GTF2F2, OR7E38P, SELENOT, SRA1

Transcription factor: FOXS1 (forkhead box S1)
